Disease: Usher syndrome type 3A
Species: Danio rerio
Database: Alliance of Genome Resources disease annotations
Description: An Usher syndrome type 3 that has material basis in homozygous or compound heterozygous mutation in the CLRN1 gene on chromosome 3q25.
Identifier: DOID:0110841
Synonyms: USH3A; Usher syndrome type IIIA
Parent terms: is a Usher syndrome type 3
Evidence codes: IEA electronic annotation; TAS traceable author statement

Associated genes (1):
- clrn1 (clarin 1): implicated, TAS (cwr1003) PMID:31097578 | implicated via orthology, IEA based on CLRN1 (Hsa), Clrn1 (Mmu)
